# ENCODE Histone Modifications 2015

Organism: Homo sapiens
Source: Enrichr library Enrichr Libraries Most Popular Genes
Set type: genes that appear most often in gene set libraries or data types
Resource: http://amp.pharm.mssm.edu/Enrichr

Genes (100):
- ACOX1 (acyl-CoA oxidase 1)
- ACP2 (acid phosphatase 2, lysosomal)
- AIFM1 (apoptosis inducing factor mitochondria associated 1)
- ARL6 (ARF like GTPase 6)
- ARMC6 (armadillo repeat containing 6)
- BTD (biotinidase)
- CCDC138 (coiled-coil domain containing 138)
- CCDC28A (coiled-coil domain containing 28A)
- CDK11A (cyclin dependent kinase 11A)
- CDK11B (cyclin dependent kinase 11B)
- COMMD10 (COMM domain containing 10)
- CSTF2 (cleavage stimulation factor subunit 2)
- CXCL1 (C-X-C motif chemokine ligand 1)
- CYB561D2 (cytochrome b561 family member D2)
- DCPS (decapping enzyme, scavenger)
- DELE1 (DAP3 binding cell death enhancer 1)
- DHDH (dihydrodiol dehydrogenase)
- DTX3L (deltex E3 ubiquitin ligase 3L)
- ELL3 (elongation factor for RNA polymerase II 3)
- FBXL6 (F-box and leucine rich repeat protein 6)
- FOXRED2 (FAD dependent oxidoreductase domain containing 2)
- GARIN5A (golgi associated RAB2 interactor 5A)
- GATC (glutamyl-tRNA amidotransferase subunit C)
- GSTM4 (glutathione S-transferase mu 4)
- GSTO2 (glutathione S-transferase omega 2)
- GSTP1 (glutathione S-transferase pi 1)
- GTF2F1 (general transcription factor IIF subunit 1)
- IFT172 (intraflagellar transport 172)
- KBTBD4 (kelch repeat and BTB domain containing 4)
- KPTN (kaptin, actin binding protein)
- LOC100130581
- LOC100507462
- LOC284801
- LYRM2 (LYR motif containing 2)
- MAN2C1 (mannosidase alpha class 2C member 1)
- MANSC1 (MANSC domain containing 1)
- MBLAC1 (metallo-beta-lactamase domain containing 1)
- METTL18 (methyltransferase 18, RPL3 N3(tau)-histidine)
- MIR663A (microRNA 663a)
- MIRLET7I (microRNA let-7i)
- MPZL3 (myelin protein zero like 3)
- MRE11 (MRE11 double strand break repair nuclease)
- MRPL9 (mitochondrial ribosomal protein L9)
- MRPS11 (mitochondrial ribosomal protein S11)
- MRPS12 (mitochondrial ribosomal protein S12)
- MRPS7 (mitochondrial ribosomal protein S7)
- MTIF2 (mitochondrial translational initiation factor 2)
- NDUFAF1 (NADH:ubiquinone oxidoreductase complex assembly factor 1)
- NDUFS3 (NADH:ubiquinone oxidoreductase core subunit S3)
- NFATC2 (nuclear factor of activated T cells 2)
- NHLRC1 (NHL repeat containing E3 ubiquitin protein ligase 1)
- NKAPL (NFKB activating protein like)
- NME6 (NME/NM23 nucleoside diphosphate kinase 6)
- NPL (N-acetylneuraminate pyruvate lyase)
- NR1H2 (nuclear receptor subfamily 1 group H member 2)
- PCGF1 (polycomb group ring finger 1)
- PHOSPHO2 (phosphatase, orphan 2)
- PHPT1 (phosphohistidine phosphatase 1)
- PLEK2 (pleckstrin 2)
- PLOD3 (procollagen-lysine,2-oxoglutarate 5-dioxygenase 3)
- POLR1H (RNA polymerase I subunit H)
- POP4 (POP4 ribonuclease P/MRP subunit)
- POP5 (POP5 ribonuclease P/MRP subunit)
- PPCS (phosphopantothenoylcysteine synthetase)
- PSMC5 (proteasome 26S subunit, ATPase 5)
- PYGO2 (pygopus family PHD finger 2)
- RABGGTA (Rab geranylgeranyltransferase subunit alpha)
- RAD9A (RAD9 checkpoint clamp component A)
- RCE1 (Ras converting CAAX endopeptidase 1)
- SH2B1 (SH2B adaptor protein 1)
- SLC25A14 (solute carrier family 25 member 14)
- SLC33A2 (solute carrier family 33 member 2)
- SNORA44 (small nucleolar RNA, H/ACA box 44)
- SNORA50C (small nucleolar RNA, H/ACA box 50C)
- SNORA61 (small nucleolar RNA, H/ACA box 61)
- SNORA64 (small nucleolar RNA, H/ACA box 64)
- SNORA78 (small nucleolar RNA, H/ACA box 78)
- SNORD54 (small nucleolar RNA, C/D box 54)
- SNORD68 (small nucleolar RNA, C/D box 68)
- SNRNP200 (small nuclear ribonucleoprotein U5 subunit 200)
- SNX16 (sorting nexin 16)
- STK11IP (serine/threonine kinase 11 interacting protein)
- SYF2 (SYF2 pre-mRNA splicing factor)
- TAF6 (TATA-box binding protein associated factor 6)
- TEFM (transcription elongation factor, mitochondrial)
- TMEM147 (transmembrane protein 147)
- TMEM185B (transmembrane protein 185B)
- TMEM221 (transmembrane protein 221)
- TOMM6 (translocase of outer mitochondrial membrane 6)
- TRAPPC4 (trafficking protein particle complex subunit 4)
- TRIAP1 (TP53 regulated inhibitor of apoptosis 1)
- TTC23L (tetratricopeptide repeat domain 23 like)
- TTC38 (tetratricopeptide repeat domain 38)
- TUBB2A (tubulin beta 2A class IIa)
- UBL5 (ubiquitin like 5)
- UBXN8 (UBX domain protein 8)
- UNK (unk zinc finger)
- VRK3 (VRK serine/threonine kinase 3)
- YIPF1 (Yip1 domain family member 1)
- YJU2 (YJU2 splicing factor homolog)
